Organism: Sus scrofa
Source: Gene Ontology annotations
Aspect: biological process
Evidence codes: IBA biological aspect of ancestor; IEA electronic annotation

Genes annotated directly (3):
- MMP2 (matrix metallopeptidase 2): involved in, IBA
- PLG (plasminogen): involved in, IEA
- TIE1 (tyrosine kinase with immunoglobulin like and EGF like domains 1): involved in, IEA

Further genes annotated to more specific terms (25):
- EFNA2 (ephrin A2)
- PTK2B (protein tyrosine kinase 2 beta)
- NFKB1 (nuclear factor kappa B subunit 1)
- NPR2 (natriuretic peptide receptor 2)
- NPPC (natriuretic peptide C)
- TRAF6 (TNF receptor associated factor 6)
- LGR4 (leucine rich repeat containing G protein-coupled receptor 4)
- CCR2 (C-C motif chemokine receptor 2)
- GPR55 (G protein-coupled receptor 55)
- RAB3D (RAB3D, member RAS oncogene family)
- GJA1 (gap junction protein alpha 1)
- HTR1B (5-hydroxytryptamine receptor 1B)
- F2R (coagulation factor II thrombin receptor)
- SPP2 (secreted phosphoprotein 2)
- MEF2C (myocyte enhancer factor 2C)
- TPP1 (tripeptidyl peptidase 1)
- DLL4 (delta like canonical Notch ligand 4)
- P3H4 (prolyl 3-hydroxylase family member 4 (inactive))
- EDNRA (endothelin receptor type A)
- EPHA2 (EPH receptor A2)
- HIF1A (hypoxia inducible factor 1 subunit alpha)
- SRC (SRC proto-oncogene, non-receptor tyrosine kinase)
- RSPO3 (R-spondin 3)
- ELF3 (E74 like ETS transcription factor 3)
- PTN (pleiotrophin)

GO term: tissue remodeling
The reorganization or renovation of existing tissues. This process can either change the characteristics of a tissue such as in blood vessel remodeling, or result in the dynamic equilibrium of a tissue such as in bone remodeling.
Identifier: GO:0048771
Synonyms: tissue remodelling
Parent terms: is a multicellular organismal process
Child terms with annotated genes: blood vessel remodeling (7); bone remodeling (14); mammary gland involution (2); connective tissue replacement (2)
